Organism: Homo sapiens
Source: Gene Ontology annotations
Aspect: biological process
Evidence codes: IBA biological aspect of ancestor; IDA direct assay

Genes annotated directly (1):
- PNPO (pyridoxamine 5'-phosphate oxidase): involved in, IDA PMID:12824491; IBA

Further genes annotated to more specific terms (1):
- PDXK (pyridoxal kinase)

GO term: pyridoxal 5'-phosphate biosynthetic process
The chemical reactions and pathways resulting in the formation of pyridoxal phosphate, pyridoxal phosphorylated at the hydroxymethyl group of C-5, the active form of vitamin B6.
Identifier: GO:0042823
Synonyms: active vitamin B6 biosynthesis; active vitamin B6 biosynthetic process; pyridoxal phosphate anabolism; pyridoxal phosphate biosynthesis; pyridoxal phosphate formation; pyridoxal phosphate synthesis
Parent terms: is a vitamin B6 biosynthetic process; is a pyridoxal 5'-phosphate metabolic process; is a aldehyde biosynthetic process; is a organophosphate biosynthetic process
Child terms with annotated genes: pyridoxal 5'-phosphate salvage (1)
